# ATP metabolic process (GO:0046034)

Organism: Homo sapiens
Source: miEAA, GO Annotations indirect mature

microRNAs (469):
hsa-let-7a-2-3p, hsa-let-7a-5p, hsa-let-7b-5p, hsa-let-7c-3p, hsa-let-7c-5p, hsa-let-7d-5p, hsa-let-7e-5p, hsa-let-7f-5p, hsa-let-7g-3p, hsa-let-7g-5p, hsa-let-7i-5p, hsa-miR-1-3p, hsa-miR-100-5p, hsa-miR-105-5p, hsa-miR-106a-3p, hsa-miR-106a-5p, hsa-miR-106b-5p, hsa-miR-10a-5p, hsa-miR-10b-5p, hsa-miR-122-5p, hsa-miR-1226-3p, hsa-miR-122b-5p, hsa-miR-124-3p, hsa-miR-1252-3p, hsa-miR-125b-5p,
hsa-miR-1267, hsa-miR-1270, hsa-miR-1275, hsa-miR-1276, hsa-miR-1281, hsa-miR-1285-3p, hsa-miR-129-5p, hsa-miR-1292-5p, hsa-miR-1296-5p, hsa-miR-1297, hsa-miR-130a-3p, hsa-miR-130b-3p, hsa-miR-130b-5p, hsa-miR-132-3p, hsa-miR-1343-3p, hsa-miR-136-5p, hsa-miR-142-3p, hsa-miR-142-5p, hsa-miR-143-5p, hsa-miR-146a-5p, hsa-miR-146b-5p, hsa-miR-149-5p, hsa-miR-150-5p, hsa-miR-151a-5p, hsa-miR-155-5p,
hsa-miR-15a-5p, hsa-miR-15b-5p, hsa-miR-16-5p, hsa-miR-17-5p, hsa-miR-181a-5p, hsa-miR-181b-5p, hsa-miR-181c-5p, hsa-miR-181d-5p, hsa-miR-183-5p, hsa-miR-18a-3p, hsa-miR-1914-5p, hsa-miR-192-5p, hsa-miR-193b-3p, hsa-miR-195-5p, hsa-miR-196a-3p, hsa-miR-197-3p, hsa-miR-1976, hsa-miR-200a-5p, hsa-miR-200b-5p, hsa-miR-202-3p, hsa-miR-204-3p, hsa-miR-205-5p, hsa-miR-206, hsa-miR-20a-5p, hsa-miR-20b-5p,
hsa-miR-212-3p, hsa-miR-214-3p, hsa-miR-218-2-3p, hsa-miR-218-5p, hsa-miR-219b-3p, hsa-miR-22-3p, hsa-miR-221-3p, hsa-miR-221-5p, hsa-miR-222-3p, hsa-miR-223-5p, hsa-miR-2278, hsa-miR-23a-3p, hsa-miR-23a-5p, hsa-miR-23b-5p, hsa-miR-24-3p, hsa-miR-25-3p, hsa-miR-2681-3p, hsa-miR-26a-5p, hsa-miR-26b-5p, hsa-miR-296-3p, hsa-miR-299-3p, hsa-miR-301a-3p, hsa-miR-301b-3p, hsa-miR-302b-5p, hsa-miR-302d-5p,
hsa-miR-3064-3p, hsa-miR-30a-5p, hsa-miR-30d-5p, hsa-miR-3134, hsa-miR-3135b, hsa-miR-3155a, hsa-miR-3155b, hsa-miR-3156-5p, hsa-miR-3157-5p, hsa-miR-3160-3p, hsa-miR-3160-5p, hsa-miR-3163, hsa-miR-3187-3p, hsa-miR-3187-5p, hsa-miR-3191-5p, hsa-miR-32-3p, hsa-miR-320a-3p, hsa-miR-324-3p, hsa-miR-324-5p, hsa-miR-326, hsa-miR-328-3p, hsa-miR-329-3p, hsa-miR-330-5p, hsa-miR-331-3p, hsa-miR-335-5p,
hsa-miR-338-5p, hsa-miR-339-5p, hsa-miR-33a-3p, hsa-miR-33a-5p, hsa-miR-340-5p, hsa-miR-342-3p, hsa-miR-34a-5p, hsa-miR-34c-5p, hsa-miR-3606-3p, hsa-miR-3609, hsa-miR-361-5p, hsa-miR-3613-3p, hsa-miR-3619-5p, hsa-miR-362-3p, hsa-miR-3622b-5p, hsa-miR-3651, hsa-miR-3652, hsa-miR-3658, hsa-miR-365a-3p, hsa-miR-365b-3p, hsa-miR-3664-5p, hsa-miR-3666, hsa-miR-3667-3p, hsa-miR-367-5p, hsa-miR-3671,
hsa-miR-3674, hsa-miR-3679-3p, hsa-miR-3680-3p, hsa-miR-3682-5p, hsa-miR-3686, hsa-miR-3688-3p, hsa-miR-3692-3p, hsa-miR-3714, hsa-miR-378a-3p, hsa-miR-378a-5p, hsa-miR-3915, hsa-miR-3927-3p, hsa-miR-3928-3p, hsa-miR-3929, hsa-miR-3938, hsa-miR-3941, hsa-miR-3974, hsa-miR-411-5p, hsa-miR-422a, hsa-miR-423-3p, hsa-miR-424-5p, hsa-miR-425-3p, hsa-miR-425-5p, hsa-miR-4252, hsa-miR-4255,
hsa-miR-4262, hsa-miR-4269, hsa-miR-4272, hsa-miR-4279, hsa-miR-4280, hsa-miR-4295, hsa-miR-4299, hsa-miR-4307, hsa-miR-4325, hsa-miR-433-5p, hsa-miR-4330, hsa-miR-4423-5p, hsa-miR-4424, hsa-miR-4428, hsa-miR-4430, hsa-miR-4433a-3p, hsa-miR-4434, hsa-miR-4435, hsa-miR-4436b-5p, hsa-miR-4438, hsa-miR-4447, hsa-miR-4453, hsa-miR-4456, hsa-miR-4458, hsa-miR-4465,
hsa-miR-4472, hsa-miR-4478, hsa-miR-448, hsa-miR-4484, hsa-miR-4491, hsa-miR-4496, hsa-miR-449a, hsa-miR-449b-5p, hsa-miR-4500, hsa-miR-450b-5p, hsa-miR-4511, hsa-miR-4516, hsa-miR-4517, hsa-miR-4519, hsa-miR-4524a-3p, hsa-miR-4524a-5p, hsa-miR-4524b-3p, hsa-miR-4524b-5p, hsa-miR-4525, hsa-miR-4529-5p, hsa-miR-4531, hsa-miR-4534, hsa-miR-4538, hsa-miR-454-3p, hsa-miR-455-3p,
hsa-miR-4642, hsa-miR-4646-5p, hsa-miR-4650-3p, hsa-miR-4657, hsa-miR-4661-5p, hsa-miR-4662a-5p, hsa-miR-4665-5p, hsa-miR-4668-5p, hsa-miR-4670-3p, hsa-miR-4682, hsa-miR-4683, hsa-miR-4691-3p, hsa-miR-4693-3p, hsa-miR-4701-5p, hsa-miR-4709-5p, hsa-miR-4711-3p, hsa-miR-4712-3p, hsa-miR-4714-3p, hsa-miR-4715-3p, hsa-miR-4716-5p, hsa-miR-4722-3p, hsa-miR-4723-5p, hsa-miR-4729, hsa-miR-4738-3p, hsa-miR-4739,
hsa-miR-4740-3p, hsa-miR-4747-5p, hsa-miR-4755-3p, hsa-miR-4762-5p, hsa-miR-4768-3p, hsa-miR-4773, hsa-miR-4778-3p, hsa-miR-4781-3p, hsa-miR-4786-5p, hsa-miR-4789-5p, hsa-miR-4793-3p, hsa-miR-4793-5p, hsa-miR-4794, hsa-miR-4796-3p, hsa-miR-484, hsa-miR-485-5p, hsa-miR-493-5p, hsa-miR-495-3p, hsa-miR-496, hsa-miR-497-5p, hsa-miR-5010-3p, hsa-miR-5010-5p, hsa-miR-5011-5p, hsa-miR-503-5p, hsa-miR-504-3p,
hsa-miR-505-3p, hsa-miR-507, hsa-miR-508-5p, hsa-miR-5089-3p, hsa-miR-5089-5p, hsa-miR-5093, hsa-miR-513a-3p, hsa-miR-513c-3p, hsa-miR-5189-5p, hsa-miR-518c-5p, hsa-miR-5196-5p, hsa-miR-5197-3p, hsa-miR-519a-3p, hsa-miR-519b-3p, hsa-miR-519c-3p, hsa-miR-519d-3p, hsa-miR-520d-5p, hsa-miR-524-5p, hsa-miR-526b-3p, hsa-miR-541-3p, hsa-miR-545-3p, hsa-miR-548ac, hsa-miR-548ae-3p, hsa-miR-548ah-3p, hsa-miR-548ah-5p,
hsa-miR-548aj-3p, hsa-miR-548am-3p, hsa-miR-548an, hsa-miR-548ao-5p, hsa-miR-548aq-3p, hsa-miR-548au-3p, hsa-miR-548ax, hsa-miR-548bb-3p, hsa-miR-548c-3p, hsa-miR-548d-3p, hsa-miR-548h-3p, hsa-miR-548j-3p, hsa-miR-548p, hsa-miR-548q, hsa-miR-548s, hsa-miR-548x-3p, hsa-miR-548z, hsa-miR-552-5p, hsa-miR-557, hsa-miR-5571-5p, hsa-miR-5580-3p, hsa-miR-5583-3p, hsa-miR-5585-5p, hsa-miR-5588-3p, hsa-miR-5590-3p,
hsa-miR-5680, hsa-miR-5688, hsa-miR-5689, hsa-miR-5693, hsa-miR-5696, hsa-miR-5697, hsa-miR-5698, hsa-miR-570-3p, hsa-miR-5701, hsa-miR-5703, hsa-miR-578, hsa-miR-579-3p, hsa-miR-580-3p, hsa-miR-584-5p, hsa-miR-587, hsa-miR-588, hsa-miR-592, hsa-miR-595, hsa-miR-603, hsa-miR-607, hsa-miR-6073, hsa-miR-6074, hsa-miR-6081, hsa-miR-612, hsa-miR-6128,
hsa-miR-613, hsa-miR-615-3p, hsa-miR-6165, hsa-miR-617, hsa-miR-619-5p, hsa-miR-620, hsa-miR-625-3p, hsa-miR-625-5p, hsa-miR-627-3p, hsa-miR-627-5p, hsa-miR-646, hsa-miR-6499-3p, hsa-miR-6501-5p, hsa-miR-6502-3p, hsa-miR-6504-3p, hsa-miR-6506-5p, hsa-miR-6507-3p, hsa-miR-6507-5p, hsa-miR-6509-3p, hsa-miR-6509-5p, hsa-miR-6512-3p, hsa-miR-652-3p, hsa-miR-654-5p, hsa-miR-660-3p, hsa-miR-661,
hsa-miR-663b, hsa-miR-664a-3p, hsa-miR-664a-5p, hsa-miR-664b-3p, hsa-miR-665, hsa-miR-6715b-5p, hsa-miR-6716-3p, hsa-miR-6719-3p, hsa-miR-6720-5p, hsa-miR-6722-5p, hsa-miR-6727-3p, hsa-miR-6734-3p, hsa-miR-6735-3p, hsa-miR-6736-3p, hsa-miR-6742-3p, hsa-miR-6747-3p, hsa-miR-6750-5p, hsa-miR-6764-3p, hsa-miR-6768-3p, hsa-miR-6769a-5p, hsa-miR-6769b-5p, hsa-miR-6772-3p, hsa-miR-6778-3p, hsa-miR-6783-3p, hsa-miR-6787-3p,
hsa-miR-6788-3p, hsa-miR-6791-3p, hsa-miR-6795-3p, hsa-miR-6801-3p, hsa-miR-6802-3p, hsa-miR-6804-3p, hsa-miR-6807-5p, hsa-miR-6810-3p, hsa-miR-6815-5p, hsa-miR-6819-3p, hsa-miR-6821-5p, hsa-miR-6822-5p, hsa-miR-6823-5p, hsa-miR-6824-3p, hsa-miR-6825-5p, hsa-miR-6826-3p, hsa-miR-6829-3p, hsa-miR-6831-5p, hsa-miR-6832-3p, hsa-miR-6832-5p, hsa-miR-6838-5p, hsa-miR-6840-5p, hsa-miR-6849-3p, hsa-miR-6852-5p, hsa-miR-6860,
hsa-miR-6865-5p, hsa-miR-6868-3p, hsa-miR-6870-5p, hsa-miR-6875-3p, hsa-miR-6877-3p, hsa-miR-6884-5p, hsa-miR-6888-5p, hsa-miR-7-1-3p, hsa-miR-7-2-3p, hsa-miR-7106-3p, hsa-miR-7106-5p, hsa-miR-7108-5p, hsa-miR-7111-5p, hsa-miR-7151-3p, hsa-miR-7160-5p, hsa-miR-7161-3p, hsa-miR-7162-3p, hsa-miR-744-3p, hsa-miR-744-5p, hsa-miR-758-5p, hsa-miR-761, hsa-miR-765, hsa-miR-766-3p, hsa-miR-7703, hsa-miR-7853-5p,
hsa-miR-7977, hsa-miR-7978, hsa-miR-802, hsa-miR-8073, hsa-miR-8081, hsa-miR-8082, hsa-miR-8485, hsa-miR-877-3p, hsa-miR-877-5p, hsa-miR-92a-2-5p, hsa-miR-92a-3p, hsa-miR-92b-3p, hsa-miR-93-5p, hsa-miR-937-5p, hsa-miR-939-3p, hsa-miR-940, hsa-miR-95-5p, hsa-miR-96-3p, hsa-miR-98-5p
